Organism: Homo sapiens
Source: ENCODE eCLIP, as collected in the RBP Gene Set Collection v1.0
Content: genes whose RNA carries reproducible eCLIP peaks of the protein in the named cell line

Bound RNAs (584):
ABHD17A, ACAP3, ACSL3, ACTB, AEBP2, AFDN, AFDN-DT, AGFG2, AGRN, AJM1, AKIRIN1, AKT1, AKT2, AMDHD2, ANKRD11, ANKS6, AOPEP, AP3D1, ARFRP1, ARHGAP5, ARID3A, ARRB1, ASGR1, ASPH, ASPSCR1,
ATAD2, ATG4B, ATN1, ATP11A, ATP11C, ATP5MK, ATRAID, AURKB, B4GALNT4, B9D1, BCAR1, BICRAL, BIRC6, BLACAT1, BMP4, BMPR1A, BPIFB2, BRD2, C10orf95-AS1, C20orf204, C2orf72, CABIN1, CALM1, CALM2, CAPN15,
CARMN, CCAR1, CCDC186, CCDC57, CCDC61, CCDC82, CCND1, CDC25A, CDK19, CDKN1A, CEP170B, CHD9, CHKA, CHLSN, CHM, CHPF2, CHST15, CIC, CLCN5, CLK2, CNBP, CNNM3, CNOT1, COL27A1, COPB1,
COPZ1, COPZ2, CPSF6, CSNK1D, CTBP1, CTDSP1, CTDSP2, CTDSPL, CUL4A, CUX1, CXXC5, CYBA, D2HGDH, DALRD3, DAZAP1, DDX17, DGCR8, DHX8, DIDO1, DLEU2, DNAJC5, DNMT3A, DSP, DUSP16, DUSP9,
DUXAP9, DVL1, E2F3, EEF1D, EFHC1, EHD1, EIF1, EIF3A, EIF3B, EIF4A1, EIF4H, EML2, ENTPD6, EP400, EPHA2, EPS8L2, ERF, ERI1, ERRFI1, ESRRA, EVL, FAAP20, FADS1, FAM114A1, FAM169A,
FASN, FASTK, FBXO31, FDFT1, FGFR3, FNDC3B, FTCD, FTX, GABPB1, GABPB1-IT1, GABRE, GATAD1, GIGYF2, GNAI3, GNAS, GNB1, GPS1, GRAMD1A, GTF2I, H2AX, HAUS4, HCG18, HDLBP, HECTD1, HELLS,
HERC4, HMGA2, HNRNPA3, HNRNPH1, HNRNPK, HNRNPU, HNRNPUL1, HUWE1, IGF2, IGF2BP3, ING5, INS-IGF2, IST1, ITGB1, JADE1, JAK1, JMJD1C, KBTBD2, KCNQ1OT1, KCTD15, KDM5B, KHNYN, KIAA0930, KISS1R, KLHL17,
KLHL22, KMT2E-AS1, KRABD5, LAMA5, LARP1, LARP1B, LEMD1, LIME1, LINC-PINT, LINC00261, LINC01089, LINC01770, LINC03009, LMTK1, LPP, LRRC41, LRRC45, LRRC75B, LRRC8D, LSS, LTBP3, LUC7L3, MAEA, MAFG, MAGI2-AS3,
MALRD1, MAN2A1, MAP2K4, MBNL3, MCM7, MEGF6, MEST, MGAT4A, MGAT4B, MGAT5, MICAL3, MIDN, MIR101-1, MIR101-2, MIR103A1, MIR103A2, MIR106B, MIR107, MIR1180, MIR1249, MIR125A, MIR1269A, MIR1277, MIR128-1, MIR1296,
MIR1301, MIR1306, MIR1307, MIR130A, MIR130AHG, MIR130B, MIR135B, MIR138-2, MIR140, MIR145, MIR146A, MIR146B, MIR148A, MIR148B, MIR151A, MIR15A, MIR15B, MIR16-1, MIR16-2, MIR17, MIR17HG, MIR185, MIR186, MIR188, MIR18A,
MIR1908, MIR191, MIR1914, MIR1915, MIR1915HG, MIR192, MIR193B, MIR193BHG, MIR194-2, MIR194-2HG, MIR197, MIR19A, MIR19B1, MIR200A, MIR200B, MIR20A, MIR21, MIR210, MIR210HG, MIR2110, MIR219A1, MIR22, MIR221, MIR222, MIR222HG,
MIR224, MIR22HG, MIR23A, MIR23AHG, MIR23B, MIR24-1, MIR24-2, MIR25, MIR26A1, MIR26A2, MIR26B, MIR27A, MIR27B, MIR28, MIR29A, MIR29B1, MIR29B2, MIR29B2CHG, MIR29C, MIR301A, MIR301B, MIR30B, MIR30C1, MIR30D, MIR30E,
MIR3142HG, MIR32, MIR324, MIR326, MIR328, MIR330, MIR331, MIR335, MIR338, MIR339, MIR33A, MIR33B, MIR340, MIR342, MIR345, MIR34A, MIR34AHG, MIR361, MIR3618, MIR362, MIR365A, MIR3677HG, MIR374A, MIR374B, MIR378A,
MIR421, MIR423, MIR425, MIR429, MIR452, MIR454, MIR455, MIR4660, MIR4707, MIR4763, MIR483, MIR501, MIR505, MIR532, MIR545, MIR551A, MIR574, MIR590, MIR652, MIR660, MIR671, MIR7-1, MIR744, MIR769, MIR92A1,
MIR93, MIR940, MIR98, MIR99B, MIRLET7A1, MIRLET7A1HG, MIRLET7A3, MIRLET7BHG, MIRLET7D, MIRLET7E, MIRLET7F1, MIRLET7F2, MIRLET7G, MIRLET7I, MIRLET7IHG, MNMIP1, MST1P2, MTA1, MTG1, MTSS2, MXD4, MYC, NAB1, NAP1L1, NCOR2,
NEK3, NEK6, NEU4, NFE2L2, NFYC, NKD1, NME4, NOL4L, NORAD, NPAS2, NPEPL1, NPM1, NSD2, NSMF, NSRP1, NT5DC2, NUCKS1, NUP153, NUP42, OAZ1, ORMDL1, OTUD5, PANK1, PANK2, PANK3,
PAQR8, PARD3, PCBD2, PCYT2, PFKL, PHF10, PHF14, PHPT1, PHYHIPL, PIEZO1, PIP4K2B, PITPNA, PKP4, PLCG2, PLXNB1, PNPLA2, POLR2B, POLR2H, POLR3E, PPARGC1B, PPIA, PPP1R3E, PPP6R2, PRAG1, PRMT7,
PRPF6, PRRC2B, PSME4, PTK2, PTMA, PTP4A1, PTPN1, PTPN12, PUM2, R3HDM1, RAB17, RABL6, RAD23B, RANBP1, RARRES2, RBM14, RBM14-RBM4, RBM39, RC3H1, RCL1, RER1, RFC1, RHOF, RN7SKP130, RN7SKP148,
RN7SKP160, RN7SKP176, RN7SKP180, RN7SKP187, RN7SKP189, RN7SKP203, RN7SKP230, RN7SKP291, RN7SKP71, RN7SKP79, RN7SKP9, RN7SKP90, RN7SKP91, RNASET2, RNF130, RNF213, RNU6-32P, RNU6-40P, RNU6-9, ROBO1, RPS6KA3, RPTOR, RRBP1, RTEL1, RTEL1-TNFRSF6B,
SACK1H, SELENOO, SEMA4C, SENP3-EIF4A1, SEPTIN2, SEPTIN9, SERGEF, SF1, SH2B1, SHANK3, SHROOM1, SKA2, SKI, SLC12A7, SLC16A3, SLC17A9, SLC22A31, SLC25A10, SLC26A6, SLC2A4RG, SLC38A2, SLC39A10, SLC39A11, SLC7A5P2, SLX1A,
SLX1A-SULT1A3, SMC4, SMG1, SNAI3-AS1, SPACA6, SPHK1, SPIRE2, SPRED2, SPTBN1, SQSTM1, SRCIN1, SREBF1, SREBF2, SRSF6, SS18L1, STAT6, STK25, STX16-NPEPL1, SUGP1, SUN1, SUZ12P1, SYNCRIP, TAF1D, TAF4, TANGO2,
TAOK1, TBC1D8, TBC1D9B, TBX2-AS1, TCEA3, TCF25, TEX22, TGFBR3, THOP1, THUMPD3-AS1, TMC6, TMEM164, TMEM181, TMEM245, TNK2, TNRC18, TOX3, TPD52L2, TRAP1, TRIB3, TRIM24, TRNP1, TRPC4AP, TSPAN4, TTYH3,
UBAC2, UBE2W, UBE3C, UBP1, UBR4, UBR5, UCKL1, UICLM, UTRN, VEGFA, VIL1, VMP1, WDR44, WDR6, WDR82, WWP2, XPO1, XRCC5, ZBTB4, ZBTB7A, ZC3H12C, ZEB1, ZFPM1, ZFTA, ZNF148,
ZNF276, ZNF277, ZNF337, ZNF367, ZNF512B, ZNF514, ZNF644, ZNRF3, ZRANB2

RNA-binding protein and cell line: DGCR8 HepG2
